Disease: Carotid Artery Thrombosis
Species: Homo sapiens
Database: Comparative Toxicogenomics Database
Identifier: MESH:D002341

Marker or mechanism genes (3):
- ITGA2B (integrin subunit alpha 2b): PMID 1605806
- ITGB3 (integrin subunit beta 3): PMID 1605806
- KLKB1 (kallikrein B1): PMID 25339356

Therapeutic target genes (2):
- STXBP2 (syntaxin binding protein 2): PMID 30696774
- SERPIND1 (serpin family D member 1): PMID 11805133
